calcium ion transmembrane transport
Homo sapiens, Harmonizome dataset GO Biological Process Annotations 2015

A process in which a calcium ion is transported from one side of a membrane to the other by means of some agent such as a transporter or pore. (Gene Ontology, GO_0070588)

Link: http://amigo.geneontology.org/amigo/term/GO:0070588
Set type: biological process

Genes (124):
ATP2A1, ATP2A2, ATP2A3, ATP2B1, ATP2B2, ATP2B3, ATP2B4, ATP2C1, ATP2C2, CACFD1, CACNA1A, CACNA1B, CACNA1C, CACNA1D, CACNA1E, CACNA1F, CACNA1G, CACNA1H, CACNA1I, CACNA1S, CACNA2D1, CACNA2D2, CACNA2D3, CACNA2D4, CACNB1,
CACNB2, CACNB3, CACNB4, CACNG1, CACNG2, CACNG3, CACNG4, CACNG5, CACNG6, CACNG7, CACNG8, CALHM1, CATSPER1, CATSPER2, CATSPER3, CATSPER4, CHRNA10, CHRNA9, CUL5, FKBP1A, FKBP1B, GAS6, GPM6A, GRIN1, GRIN2A,
GRIN2B, GRIN3A, GRIN3B, GRM7, IL1RAPL1, ITGAV, ITPR1, ITPR2, ITPR3, JPH2, JPH3, LOXHD1, MCOLN1, MCOLN2, MCOLN3, MCU, MICU1, MS4A12, NALCN, NCS1, OPRM1, ORAI1, P2RX1, P2RY12, PANX1,
PDE2A, PKD1, PKD1L1, PKD1L3, PKD2, PKD2L1, PKD2L2, PKDREJ, PSEN1, RASA3, RYR1, RYR2, RYR3, SLC24A2, SLC24A4, SLC25A25, SLC8A3, SLC8B1, SMDT1, STIM2, TMC1, TMC2, TMEM266, TMEM37, TPCN1,
TPCN2, TRPA1, TRPC1, TRPC3, TRPC4, TRPC4AP, TRPC5, TRPC6, TRPC7, TRPM1, TRPM2, TRPM3, TRPM4, TRPM5, TRPM6, TRPM7, TRPM8, TRPV1, TRPV2, TRPV3, TRPV4, TRPV5, TRPV6, ZP3
